Transcription factor: SNAPC5 (small nuclear RNA activating complex polypeptide 5)
Species: Homo sapiens
Database: ChEA3 tissue library, upper GI
Content: genes co-expressed with the factor in samples of this tissue

Co-expressed genes (300):
CDIPTOSP UBE2Q2P1 RP11-32B5.2 C2CD4D CRB3P1 RP11-545J16.1 TRIM42 DEFB122 OR6C71P AF165138.7 HMGN2P15 NPM1P41 DNAAF19 ZNF596 RP5-937E21.8 OR5P3 PCDHGB2 BLZF2P RP11-113C12.4 RP11-104G3.2 AC109829.1 AC016582.2 MUC7 FAM184A MROH2B
OR8B6P PAK3 CCDC112 XX-FW81066F1.2 ISCA1P1 LIAT1 SSX3 NUCKS1P1 PNLDC1 NRBP2 SATB1 RP11-111F5.5 BMS1P22 FAM187A RP1-102E24.1 CILP2 MYT1 CCDC144NL VMA12 MYLK4 SMURF2P1 EEF1A1P25 GLUD1P6 RP11-417J1.3 PGAM2
EIF1B AAMDC CTNND2 ALDH3B1 BTG1 RPL21P6 LINC00674 H2BC15 RPS10 ADAD2 RPS23P7 GET1 PRSS16 SIGLEC17P HCG27 DCX ZBTB45 PPIEL AP003419.11 RHOXF2 RPL13AP25 RP11-697N18.3 TAC1 RPL23AP51 FAM231D
AC090958.5 ANKRD62P1 ZFP92 RPL23AP11 ABCB1 AC098826.5 PTCHD3P1 HOXC5 NRN1L EEF1DP2 GADD45G HSPD1P1 TMEM258 RP4-612B15.2 AK1 PSPC1P1 RP11-81A22.5 RFPL1 MYG1 HSFY2 GPR22 IDS PLGLA CLSTN2 ZNF883
RP11-330M2.4 OR2C3 RP11-303G3.6 RP11-335G20.7 AMZ1 MYOT RP11-453E17.3 AC114737.3 OR7E28P GOLGA8M AC131097.4 MYADM OOSP1 DEFB109B BP-2171C21.2 RBM8B SYNJ2BP-COX16 PPP1R2P1 CTD-2285G11.1 RPL10AP1 RP11-741G21.1 RP11-23J9.6 ANTXRL PGBD4P3 AC018804.6
DPPA2P4 MT1DP RP11-1036E20.7 CYP4A26P IFITM4P HHATL RP11-403I13.9 RBMY2BP RP11-15B24.3 NBPF5P ACOT6 RP11-848G14.2 AC010642.2 LDC1P AC003958.1 KRT41P WHR1B RPL23AP25 AC007272.3 RP11-84A14.6 RP11-1221G12.2 TRBV27 AQP2 CSPG4P5 SIGLEC22P
RP11-141C7.5 RP11-369J21.13 PARP4P3 AP005242.1 ANTXRLP1 SAA4 RBMY2CP RBMY2DP PDZK1P1 RNY4P13 RPL23AP18 SMIM11 RP11-58C22.1 RP11-403I13.4 AL450992.6 SFTA3 GPR79P AC144568.4 RP11-69H7.2 AC096579.13 AP002884.2 OR5BK1P SAA2-SAA4 SSPN PFN1P10
OR8T1P CLDN34 RP3-511B24.5 ANKRD20A17P RP11-392E22.5 RP11-193F5.4 RP11-236F9.2 RP11-65N13.6 DDIT4L MYBPC1 XXBAC-BPG32J3.20 C5orf67 RP11-96A1.4 FAM25BP CH17-478G19.2 TRGV2 RP11-645C24.4 RP11-231I13.2 TRGV1 NUS1P2 ANKRD18CP REG3G KIAA1549L RP11-403P17.5 IMPA1P1
TUBA3E RP11-885B4.2 SCN3A DRC11L TMSB4XP6 RP11-157L3.6 CTD-2547E10.6 ZNF705EP HCG22 IGKJ2 GRIFIN RP11-702H23.2 OR6E1P FRG2KP RP11-402G3.5 OR5BT1P UBE2Q2P11 TSSK2 IGKJ1 SNX18P26 RP11-12A20.11 AC007389.1 AKR1C8 RPSAP41 OR52V1P
RP11-495P10.10 CYP4F25P KRTAP5-2 AGAP13P RP11-404P21.9 RP11-119F19.4 RP11-192N10.2 CTD-2313N18.7 RP11-132M7.2 RP11-690I21.3 CADM3 RP11-73B2.6 MAGEB17 AC073464.7 IGHGP TSSK1B AC055876.1 ENPP7P4 MRPL35P2 AC010547.9 RP11-274B21.13 MT1CP OR1H1P RPL23AP1 MED28P7
BMS1P21 NUP210P3 ERLEC1P1 NR2E3 KCNK4 RP5-1173I20.1 RP11-262H14.11 RP11-1305N21.3 FAM238A RP11-506K19.1 PCBP2P1 GCSHP3 CA3 BMS1P7 AC027682.1 MYL6B MYH6 RNF2P1 OR6F1 UBE2L4 RP11-119J18.1 CATSPERZ LILRA3 HINT1 NBPF7P
RP11-343C2.9 RP11-55J15.2 AC004381.8 FAM90A12 TPBGL XXBAC-BPG181B23.6 RP1-172N19.1 UMOD CEACAM20 CYP2G1P GS1-259H13.13 RP11-322E11.6 CCM2L KRT37 TRGV3 TRDC FAM187B2P RPL29P23 IGKJ4 AF001550.9 SPTLC1P1 HSD3BP4 CLCA3P DPYS SLC25A24P1
